Disease: Cowden syndrome 7
Species: Xenopus laevis
Database: Alliance of Genome Resources disease annotations
Description: A Cowden syndrome that has material basis in heterozygous mutation in the SEC23B gene on chromosome 20p11.
Identifier: DOID:0081003
Synonyms: CWS7
Parent terms: is a autosomal dominant disease; is a Cowden syndrome
Evidence codes: IEA electronic annotation

Associated genes (1):
- sec23b.L (Sec23 homolog B, COPII coat complex component L homeolog): implicated via orthology, IEA based on SEC23B (Hsa)
